RNA-binding protein and cell line: DDX55 HepG2
Species: Homo sapiens
Database: ENCODE eCLIP, as collected in the RBP Gene Set Collection v1.0
Content: genes whose RNA carries reproducible eCLIP peaks of the protein in the named cell line

Bound RNAs (1009):
TMEM98, SEC24C, ALDH1A1, AKR1C1, PIM3, ATP6V0D1, FKBP8, TPRN, VASP, HEPACAM, DDX39B, LGR4, MAPK3, NINJ1, ATP13A3, ARAP1, AP2S1, ERBB2, CRIM1, DHFR, ILRUN, HNRNPDL, BRI3BP, YIPF2, TNRC18,
CTNNB1, SSR2, UNG, APOB, PYURF, CD74, RNPS1, ATP5MC3, DUSP9, SERPINF1, B2M, MGRN1, TMEM258, ATXN2L, PTMS, EIF4EBP1, ESYT1, TXNDC5, CRYL1, APMAP, YWHAB, BRI3, KIAA2013, CKB, TFRC,
FRAS1, CTBP1, PLD3, LAMA5, SHMT2, SIVA1, SERPINA7, PYGO2, ACTR1A, CEACAM1, ABHD14B, SNHG32, SMG7, NEU4, RTN4, MTA2, NPM3, LAMTOR5, CKS1B, DCBLD1, VCP, PSME2, HERPUD1, TKFC, DDB1,
SGSH, ARL6IP1, APOC3, TRAF4, SOCS1, SMARCA1, EEF1E1-BLOC1S5, PPT1, SENP3, MRGBP, GABARAPL2, TLE5, DDOST, PEDS1-UBE2V1, PLXNB2, SNHG29, WDR6, CNBP, PLEKHJ1, FN1, PGC, ATP6AP1, ESPN, TMEM9, SCAMP5,
RXRA, PUM1, KRT8, ATRN, LSS, RPS6, POLR2F, PDIA3, DHCR24, ZDHHC18, TM2D1, ZFP36L2, SF3B3, CASC3, CLUH, TOMM34, SGK1, LAMB2, PLK1, ERLIN1, AGPAT1, REXO1, CSNK1D, SYVN1, GLB1,
ARHGEF11, SETD5, RNA5SP359, TUBB4B, BAG6, LBR, GPX2, VSNL1, RPN1, PUF60, ENO2, LGALS3BP, ACY1, ITIH2, APH1A, PINK1-AS, C11orf68, NUP153, IFITM3, CNN2, HLA-B, SDC1, ZFP36L1, SAMD1, SNHG8,
BRD1, TPX2, PDLIM1, CCDC47, WDR83OS, HNRNPA1, NCEH1, RPL41, PCBP4, HNRNPA2B1, NUCLEOLIN, PRDX2, NAP1L4, FGFR3, GPC3, NDST1, CALM2, DDX21, COX7A2L, ACTR1B, FAM53B, PLCG1, BAZ1B, TK1, IMP3,
MCFD2, ARPC4, DKK1, GDPD5, KIF1B, BLOC1S5-TXNDC5, SLC13A5, LSM7, PPM1H, TOP2A, TRIR, RNF40, RBM14-RBM4, KIF21A, MRPL44, GNB1, PCNX3, CLSTN3, PAK4, PRPF8, PHF2, NDFIP1, TMEM59, WDR45B, ARF5,
SEC23A, PLCB3, ECHS1, CNPY3, UXS1, NDUFA1, PPP2R5A, KRT18, CFI, NXF1, POMGNT1, MARK4, TP53, ACTN4, LRP1, ANPEP, SLCO4A1, ATP6V0C, CKAP4, NUP210, CHCHD2, BAP1, TUFM, SLC47A1, HNRNPUL2-BSCL2,
COX5B, PLOD1, NDUFV1, ZFAND5, FASN, PFKL, FKBP10, MCTS2, NAALADL1, C2orf72, CADM4, C5orf24, GDI2, IER3, BCL6, RNASEK-C17orf49, NDUFB10, NECTIN2, UBR4, USP11, LDHA, ROMO1, SYNGR2, PPP1R37, ORMDL3,
CYP27A1, STK35, RPL36, ERP29, HIPK2, HSPE1-MOB4, PRPF6, HMGN2, PPP1R9B, DNM2, CTSL, AFP, PRELID1, RHOC, GID8, LAMTOR4, POR, CFL1, MMP15, RBM5, PTOV1, PABPC1, MAPKAPK2, PTPRU, NME1,
TNFRSF19, LSR, STK25, DCAF7, FGFR1, SPP1, HNRNPA0, NPTN, EPS8L2, CPE, NDUFS6, SRSF4, UBE2O, SOX12, PEG10, CCDC9, SEMA4C, XRCC5, CLSTN1, ADGRG6, CD59, NECAB3, SNX17, EML4, NEDD8,
ARHGAP17, DYNC1H1, HGH1, LONP1, LRRC61, FLII, UBL5, SEC61G, H2AZ1, PTPA, H1-0, MIA2, RPL35, HECTD1, HNRNPUL2, CALU, CHRD, SDC2, PFDN6, PIGY, MYDGF, ALKBH5, RUSF1, IL6ST, MBNL1,
LDLR, DCAF11, CNOT1, MDN1, HNRNPD, GLYCTK, VPS25, SPATS2L, NDUFC1, C11orf24, PDIA4, SDC4, POLR2K, FXYD6-FXYD2, TBC1D10B, RRBP1, SRC, CCAR2, SPTAN1, RNU6-9, DYNLL2, PHF5A, ECI1, NUDCD3, KRT19,
ABHD14A-ACY1, REPIN1, G6PC3, ADNP, TM2D3, C5orf15, SDHA, PHC2, TMED4, PXDC1, SKI, SMCHD1, BRD3, COX6B1, SLC35B2, CD99, PTPRF, QPRT, NOP10, HMGCS1, KIF1C, PLXNB1, SEMA4G, TGFBR3, TTLL4,
PRKCSH, VAMP8, QKI, PCGF2, RNF121, CNPPD1, E2F1, PBX2, SMG5, SUPT16H, NEDD4L, FST, ATP6V1B2, NEK6, DAB2IP, PEDS1, ID2, AHSA1, RPL13A, STC2, JUND, EIF4G1, ALB, RPS29, DNAJC5,
RPS7, HSPE1, CEBPA, COPG1, SEL1L, PKM, EPHB4, MORF4L2, RPL8, TPI1, SKIC2, PGAM1, SETD1A, CRIP1, SLC2A1, TEAD3, ACSL4, TM9SF4, CRELD1, SLC22A31, TTLL12, SENP3-EIF4A1, RPS6KA3, ATP5F1A, TFG,
COX7A2, ODC1, CDIP1, SEC13, MYRF, DLK1, EGLN3, ZNF775, ARPC4-TTLL3, RPS19, RPS15, SELENON, TMED1, ANAPC7, ATP6V0B, SPHK1, VTN, PTPRK, BLCAP, HS1BP3, APP, SRF, VPS4B, SLC7A5, MIS18A,
RERE, CD320, VPS35, HMGA2, ATP5MF-PTCD1, TPP1, TMEM101, HMGCR, MTMR12, CKS2, MCL1, MMD, H1-10, TSR3, AKR1B1, RPN2, CERS4, IDI1, MAP4K4, SLC25A10, CEMIP2, SNRPD3, SH3PXD2A, DAD1, DCTN1,
TM9SF2, GCN1, PPP5C, CYBA, TRIB1, A2M, DNAJC3, AHNAK, ILF3, NPTXR, PIGT, ATXN7L3, EEF1E1, CBX4, ARHGDIA, COLGALT1, DAZAP1, DHRS3, NPLOC4, SP5, HM13, PDXP, CKAP5, SEC31A, LAMC1,
VAPA, AKR7A2, APLP2, MAP2K3, GRN, MST1, TOMM6, MRFAP1L1, PSMB3, APOC4-APOC2, UQCR11, FLOT1, GCC2, BLTP1, DDRGK1, EIF1, SLC43A1, TNPO2, LGR5, PLLP, SFT2D2, PMPCA, PRRC2B, POFUT1, PKD1,
PRC1, NCSTN, FMNL2, FGFR4, PTPN23, BRD2, KHK, NCLN, XBP1, HDAC1, AGT, HCFC1, ARID1A, GPAM, PTPRM, TSEN34, BAX, ANGPTL8, CYP2W1, SNRNP70, MESD, TMA7, SELENOP, TAP2, ATP1B1,
NME1-NME2, ENSA, CLTC, HOOK2, SMARCD2, ARHGEF40, RAN, FAAP20, ANKRD46, UQCC2, MIDN, PUM2, EIF6, ASXL1, YIF1A, CHMP1A, SUN2, MAPK1, MAZ, SNRPC, IGF2R, AXIN1, BEX3, FGA, SNORC,
UBA2, NDUFB5, SEMA7A, DSG2, RCN2, VKORC1, R3HDM2, NID1, HUWE1, ZCCHC3, SEC23B, RNPEP, RNF187, PEBP1, PTPRA, CSNK2A1, RBBP4, ETV4, NHERF1, GORASP2, HSBP1, SREBF2, FUS, KAT6A, UQCRQ,
5S_rRNA, CUX1, CTSA, R3HDM4, PTPN1, ACAP3, PPP1CA, RPL11, NDRG2, GDF15, SLC5A6, PRRC2A, SORT1, DENND4B, SNORD3B-1, MVD, KLHL17, MAGEF1, TRIM28, PFN1, IGF2, SLC25A1, ENTPD6, FGL1, ERG28,
SNRPB, SEZ6L2, TSPYL1, COMT, FUCA2, TMEM181, YWHAH, PTBP1, GANAB, CHPF, HPCAL1, SRSF3, ACTB, SPTSSA, LINC00339, PSAP, QSOX2, TMEM59L, RAD21, ATP5MF, PTP4A1, TRMT112, FSCN3, MCRIP1, PCNA,
CENPX, RETREG2, NEDD9, TAF15, PARP1, SRPK1, GMPPA, UTRN, CERS5, ANKS1A, SRRM2, EIF4A2, HPN, NR2F6, RAB32, SLC1A5, PHF13, COL27A1, SLC38A3, MFGE8, ITM2B, LY6E, TIMM13, RBP4, PIEZO1,
ZNF664, SRSF5, ASGR2, C20orf204, PTPRS, CEBPB, SLC2A3, RBBP7, AK4, PERP, HYAL2, FAT1, SAT1, SPTBN1, RPS14, ETV5, TMEM41B, TMX2, AAMP, LPCAT1, MAN2A1, PCSK9, SELENOH, KDM1A, RALY,
PCMT1, VWCE, GGH, C2orf68, GIGYF1, PHAF1, DSP, EPHA2, TFPI, YPEL3, SLC16A3, TRIB3, MRPS18B, HNRNPH1, AZGP1, DCAF16, TGFBI, ATF6B, KDM6B, APOC2, GRB2, CHST13, ATXN7L3B, FBLN1, ATP6V1G2-DDX39B,
NORAD, TRIM71, CST3, TMED2, CXADR, RPS21, ACSL3, USP22, ACVR2B, FCGRT, ZNHIT1, AMBP, LSM14B, MRPS35, HSPG2, C14orf119, SPCS1, FKBP1A, PPP1R8, LAPTM4A, NELFB, KIF22, LSM14A, COX4I1, GPR35,
RELN, CFB, URM1, LAMP1, GCHFR, HACD2, RNF149, UBB, THRAP3, PRKAR1A, RPS28, ARID4B, ATP5F1D, SMARCA2, ATP1B3, APOA2, RPL27, IDH3B, MYADM, ATP1A1, EFNA1, CD7, GPX1, STARD7, MARCKSL1,
CTDSP2, CTSH, PPIF, RRAGA, STUB1, DUS1L, MRPS26, C6orf62, PRDX3, HYOU1, LAPTM4B, GLG1, HSP90AA1, HSPA1B, TNS3, FAM171A2, SERPINF2, TRIM24, NCOR2, TMED9, OTUB1, EMD, TNFRSF1A, MATN3, FABP1,
CLK2, BCL2L1, OAZ1, HMGB2, PPIB, SUPT4H1, GLS, IRX3, UBE2I, RNASEK, RFLNA, IFNGR2, CNIH1, ISCU, CHD8, ADH5, DOK4, CPNE1, RPS17, PBXIP1, ERF, GAMT, MT2A, GPX3, ITPRID2,
RPS9, ATXN10, MIR4647, SNX3, MIX23, STT3A, ATP6V1E1, RAB7A, SERPINH1, RPIA, RBM14, JPT2, RPL35A, GRB7, DCXR, MATR3, ARFRP1, HACL2, SDF4, TTYH3, TCF3, PACSIN3, NFIL3, GPX4, POM121C,
TMSB10, TAPBP, EDA, ITFG1, RARRES2, CIC, ZNF444, H3-3B, ZNF219, SEMA6B, MICU1, ELOF1, MYL6B, WEE1, NDUFA13, POLR2C, DICER1, NRBP1, MDK, PTK7, SNRNP200, SCAMP2, HP1BP3, MGAT1, SUPT5H,
SERF2, DDX3X, ALYREF, IGFBP1, KANSL1, NOP56, CDC34, ERMP1, CLU, TACO1, SMS, CHMP4B, PCYT2, PIP4P1, DBI, DDX6, MRPL37, RPL10, MYL6, ADAR, ATF4, ANP32E, DMTN, CALR, ATG9A,
KDM4C, CACFD1, LRRC41, SQLE, INPPL1, ZC3H18, S100A1, PTCD1, ASPSCR1, CAMK2N1, RAB11FIP3, ADISSP, PRPF19, MGME1, HNRNPA3, ATAD2, PRNP, B4GALT3, BST2, HSP90B1, BCOR, GRIPAP1, UBE2D3, AKAP1, TSPAN4,
GSN, AP1S1, PLXND1, IRF2BP2, SEPTIN2, BCL7C, ARID3A, CERS2, GRINA, FXYD2, B4GALT1, ERH, IDH1, NOMO1, TOM1, ZFAS1, NREP, ERLEC1, RPL22, CHD4, ATP5F1B, OXA1L, B4GAT1, VEGFA, SCAP,
TM4SF1, MARCHF6, MAGED1, SQSTM1, POLR2A, VDAC1, MED15, SLC4A7, NPC2, FAM171A1, MIR4709, ARFGEF2, MANF, IRF2BP1, SLC38A2, CSK, DHRS2, KMT2D, PGD, USP10, AGRN, NEDD8-MDP1, SLC50A1, CUTA, NUCB1,
ARF1, PATZ1, GLDC, GAA, LARP1, IARS2, ANP32A, FIS1, ITM2C, GOLGA2, CTSD, RAB1B, RABL6, FDFT1, EIF5A, ELMO2, CMPK1, NME4, SREBF1, STAT3, SETD2, SEMA3B, SCD, SDHC, IST1,
CAPNS1, SLC66A2, MLXIPL, LSM2, SLC39A7, HSPA5, HLA-A, ARPP19, SLC6A8
